Gene list: FOSL2
Organism: Homo sapiens
Source: Harmonizome dataset ENCODE Transcription Factor Targets (part 3 of 3)
Set type: transcription factor
Association: target gene-transcription factor associations by binding of transcription factor near transcription start site of gene
Measurement: transcription factor DNA-binding by ChIP-seq
FOS-like antigen 2. The Fos gene family consists of 4 members: FOS, FOSB, FOSL1, and FOSL2. These genes encode leucine zipper proteins that can dimerize with proteins of the JUN family, thereby forming the transcription factor complex AP-1. As such, the FOS proteins have been implicated as regulators of cell proliferation, differentiation, and transformation. [provided by RefSeq, Jul 2014] (NCBI Entrez Gene Database, 2355)
Link: http://www.ncbi.nlm.nih.gov/gene/2355

Genes, continued:
FBXO48 CNOT8 MRPL42 ESR2 DCP1A SMARCAD1 SDHAP3 HRH1 RFC5 POP7 OBSL1 UBE2B COX7B BAGE2 SNAR-A9 LAMTOR3 TRIM65 SNORA26 GTPBP4 ATG12 TENT4B DDX28 CREB1 RNASEH2B MRPL46
ENO1-AS1 HTN3 VTRNA1-1 PGS1 ZNF749 KDM7A TAB3 PWP2 FAM25C ATP6V1G2 TNFSF13 COPS3 DRC3 NOC4L C17orf107 C11orf16 RMI1 METTL6 RNF13 PTCD1 SLC25A5 NR3C1 ZNF449 EPHX3 RAB4A
RAB14 IER5L DEMA1 H1-4 FBXO2 IRF2 GKAP1 MIOS RNF151 PFKFB1 FLJ42627 APOC1 PCMT1 KIAA0825 ANKRD35 LOC646903 EMC7 ANKRD20A2P PBRM1 ECH1 ZNF174 PSMD5 SYNGR4 TMEM160 TIMM9
AP4S1 SMCHD1 MAN1A1 ESPL1 WDR59 SNORA14B TNS3 POLRMT SNX16 YWHAZ LIG3 TXNDC9 SELENOH ARHGAP10 TFPT CCN2 PAQR4 GLYCTK INO80B-WBP1 UBE4B H6PD SNORD105 ACOT13 CDIPT FERMT2
GET3 SNORD38A CD8A KATNBL1 GNL3L TMC7 PAIP2 TMEM102 SORBS3 CST6 GRK5 PAGR1 YIPF2 LRTOMT SPATA20 PRAMEF11 MMP15 MCM7 UBL4A CENPT QSOX1 ACTR6 ARHGEF12 FAM111A BCAN
LOC613037 SDHAF1 RPS6KB1 SMARCD2 PSMD11 CCDC9B CEMP1 SHCBP1L TRAF3IP2-AS1 MS4A6E PIANP ZMIZ1 SERINC5 TAF15 HELLS RNF149 FOXA2 ORAI3 HBEGF NXNL2 PLA2G4F PTRH2 FAM168A CYCS PPP4C
SETD5 LIN54 SUN1 ST20-MTHFS NAGPA HMGA1 NABP2 CX3CL1 TM7SF3 COQ3 GUSBP1 H2BC6 MYL12B NUDT9 C8orf74 ENTPD2 IL4I1 ZNG1F NBPF3 CRIP2 LINC00092 TMED1 MGST3 SF3B6 UBTD1
MALSU1 PMPCB LDHA PINK1 RBPJ C1GALT1 TRIM16L EBP ARID5A CYRIB DHDDS TMCO1 KEAP1 NECAP1 AHSA2P TUBBP5 NSL1 ACOX3 ARL11 SCG5 OR4F16 HARBI1 DRAXIN COX5B TSPYL2
ADRM1 HSD17B7P2 HLA-L ACADSB MAP3K13 CTU1 MYO3B LOC100129034 ZNF416 BEND6 CTHRC1 HES4 MTRNR2L10 SLC16A13 KIF16B CASD1 KIF20B SLC39A10 MIR3189 PTPDC1 TPCN1 MIR3193 DCAF8 SCAMP1 PPM1D
PIP4K2C SELENBP1 RPS27 MTMR12 CAPN10 SIGMAR1 PTCH2 MGAM ZBTB7B HAS2-AS1 MYBPH CSNK1A1 HARS1 NAIF1 DDX50 NPPB NME3 EIF2B4 ZDHHC17 FAM131A RNF220 GTPBP2 SECISBP2L FAM86B1 HHEX
ARHGAP5-AS1 MYCBPAP ALKBH1 BBIP1 CHRNA9 RSL24D1 ATP8B2 ANKIB1 TMEM191B UBA52 PAOX EEIG1 LENG9 TYMSOS AFF4 RIPOR1 GSTZ1 SRRM2 TMEM267 TFAP4 SQLE RPP38-DT ARL16 SSU72 TSR3
ADH5 DCAF5 ECD F3 EDEM2 LINC00471 UBQLN1 MIRLET7I ZNF652 TEFM MIR31HG GDPD3 ICE2 RPS13 WDR27 POLR2J HERPUD1 NIBAN2 DUSP14 PPP6C JADE2 H2BC3 CTNNB1 DDA1 TMEM128
GOLGA3 TTC21A PVR VCPKMT LYPD1 RALGDS PTDSS1 MIR4472-2 RASA2 ZNF460 IRF2BPL TPM1 NOL11 TPD52 RHOU BUB3 PLEKHG2 EIF4E TMEM79 POLD4 TMOD3 SPATC1L YARS1 LOC730102 MOCOS
ERRFI1 SNORD35A TOP1MT UFC1 UBE2F-SCLY ZNF329 AP3S1 AQR COG8 LTV1 ISY1-RAB43 BAZ1B KLHL11 DDX21 LOC541473 USP5 DAGLA LEO1 NTPCR FANCF FGF2 TRAPPC9 POLR2C PDAP1 TECPR2
PRSS42P VTI1A IFT88 KRABD4 CFAP53 DENND3 WDR33 SLC35B1 TWF2 EPOP EIF2S3 TLE1 COPS7A ST13P4 HSD17B1 PLCB4 H3P6 ECE2 KIAA1671 FZD6 CA11 SERF1A FIGLA MYLK-AS1 MAIP1
SNHG11 MTERF2 RPL7 SYT5 MTRNR2L8 DSP SPARC GSTO2 TCEA3 ALMS1 SNORD114-21 ROPN1 ANKRD36 ZNF354A TMEM239 ERCC6L F2RL2 HSPA6 SERPINA11 PMPCA PSG8 SLC49A3 RAB37 TIMM50 LRRC59
TENT4A PEX13 ITGB8 STAG1 PLS3 CYTOR DUX4L8 XDH NMRAL1 USP43 CTSC CBX4 WASHC5 PTRHD1 C2CD4D CDC25A ABCG1 GOLPH3 BCLAF1 PTCHD4 ZMYM5 RHOF SUFU PDK2 LONRF3
SLC44A1 KCNMB3 MMP19 SNORD33 ALG5 DUSP2 PKIG CPAP DZIP3 SSH2 ZNF692 ZNF76 RPL18 ENOPH1 SNX1 BOD1L1 MIR4530 GATB MACO1 SEPHS2 MFN2 BSDC1 GOLGA6L9 PAXIP1 PIR
FOXR2 IFT57 NUDT6 EOLA2 RFTN2 SUOX AVIL ZXDB PWP1 ZNF518A MIR3689F TIMM23 SNORD31 ZNF397 OPN3 TMEM198B USP9X P3H4 ZNF512 ADM5 TIGD1 RO60 RAB2B RTEL1 MIR3170
FRG1 GOLGA6C GMCL1 MIR548F3 RLIM INAFM1 ZKSCAN4 ZNF252P TXNDC11 FBXO46 RORA TRIM9 BRD8 MIR542 ZNF768 PNPLA7 PLEKHN1 KIAA1586 OTUB2 VTI1B MRPS17 HPS3 SDCBP SYCE1 CCNC
SOX15 ADD2 COX15 ADAMTSL1 ENOSF1 CLEC11A TIGD5 SCRN1 STRADB H3C12 POMT2 CLSTN3 NOMO3 H2AC21 AEBP2 SP8 MED11 NAMPT ENTPD6 COQ4 FAM99A CELF1 GRB7 TRMT10A RGPD2
HNRNPUL1 IL4R EXTL2 ARL1 ARID3A WASHC1 KLF3 MIR3074 BPNT1 C7orf25 FKBP10 NADSYN1 CGB7 BLM CTDSP1 H4C9 TYW3 OPN1SW UTP6 MIR455 VPS25 TEN1-CDK3 KLF13 DDX19A SLC31A1
CDYL BCAR3 FAM177A1 LOC100289361 ARRDC1-AS1 ARHGAP23 IRF2BP2 SEC22B ZHX2 SAXO2 PEX6 TCIRG1 GDPD5 RGS2 ZNF2 MIR941-1 HIGD1B HCFC1R1 ARFGEF2 AP4E1 TXNDC12 TSPY3 YWHAG PAPLN MED13
MPG PLS1 ANGEL1 BZW1 HSPA12A AAMP KRTCAP3 RBMXL1 TUBG2 GPAA1 SURF6 ARFGAP3 COQ5 ANKMY2 MTFP1 PEX16 MIR589 MZF1 GTSE1-DT UBOX5 DOLK SWI5 MVP FAHD1 VRK2
KRTAP10-4 C8orf82 FARP2 GPR87 SNORA50C SAMD10 AIRIM MAT2A EGOT PIMREG SMURF2 PLA2G15 FBXL5 HLF UEVLD ESYT3 FGL1 UBXN6 NLE1 TBC1D2B CRPPA TCTN1 ZNF629 ATF6 ZFAND4
G6PC3 PRAMEF15 PTPRN IVNS1ABP UNC79 PTPN21 MRPL49 PRPSAP2 NPC1 LOC654342 ANKRD20A11P GPATCH1 BASP1 ENOX2 KMT5C ATP9A SMG7-AS1 MIR4698 ABTB1 SLC51B MBOAT7 MROH8 UQCRH DAP3 ZBTB35
LRIG1 ASPH ZFP64 MIR4754 OSCAR ZNF620 NLRP10 UQCC3 TSNAX CCL16 GPR20 ST20-AS1 HCG11 ZC3HAV1L UNC13D WFDC3 PLEKHH3 GADD45GIP1 HOXB9 PLGLA SLC35F6 CDKN2D SNAR-A12 LINC00161 RGPD8
SMOX KIF3C RNU4ATAC MIR3153 MTMR4 TMEM209 NPR3 SUPT16H CCDC121 OLA1 H3C14 TMA16 SBDS CHD9 MAP4 NTMT1 LRRC23 DPH7 HOMER1 LOC728743 ERAL1 RFC3 RAN CCDC77 KIAA0586
LOC441242 FZD1 CDC42SE1 VAT1 SELENOI PRSS27 ZNF674 SACK1D TMEM14B PLEKHA8 FRS3 PPP1R2 WASF2 CARD16 SLC9A1 NEURL4 KRTAP5-7 EMP1 RPS2P32 TOM1 UBE2T KLHL21 M6PR SNORA84 CDCA3
NCAPH2 H2BP1 MRPS11 VGLL3 UBE2V2 TPX2 SDF4 ERVK13-1 TINF2 FOSL2 PUM3 STAMBPL1 LRRC8E FABP5P3 DCAF12 TVP23C SENP1 MRPL11 RRS1 GBP3 DBI GTF2E2 TRNP1 CHMP1B MEAK7
C20orf141 CTH ARMCX5-GPRASP2 ATP5PD FYB1 LOC100506071 LOC100190986 ELL NCBP1 STK32B ZNF850 PTPRH HDDC3 MC1R TBC1D32 TRIP13 SPAG4 SNRPB2 MAML3 ZSWIM7 AKR1C3 MIR4323 ORAI2 CLTB HPD
ARL5B SEPTIN7P2 TEPSIN CCDC107 COMTD1 MIR663A LONRF1 HNRNPK CLEC14A COPA CHRNB4 JUN OR3A2 PPOX ANKRD40 ACTMAP TSKU CLIP1 SNORD114-25 EPRS1 KAT5 ZNF8 CD14 ZBTB3 LOC100505549
BORCS8 PFDN5 MPI PLOD2 ARHGAP19-SLIT1 PIGS SNORD114-22 MIA2 MIR548J TMEM156 SNORA17A LOC391322 TMEM51 PIP4P1 INTU CYP2D7 HMGA2 FAM117B POFUT4 KLHDC10 SH3BP5 RUMY1 PRMT9 KRT16 SHC1
FAAP20 ZNF584 TMEM170A GTF3C4 RIPK4 PLPP2 GAREM1 MAD1L1 ASCC2 ADAT2 VAPA PGRMC1 NEIL2 MRPL38 NBPF15 CDCA4 TGM2 CLLU1 TGFBR1 CSTF3 AQP7 NPAS2 COL4A6 R3HCC1L HNRNPU
DNAJB9 TRA2A EVA1B H2BC26 PHIP PPP6R1 NAA25 TTC41P FEM1A LOC145474 PGD COMMD4 SLCO5A1 TOP2A C9orf43 LAPTM5 LOC286190 PSMB2 PCYT2 ARSB MRPL10 TAGLN2 ANG DOT1L TCF7L1
CYP4F2 CHMP4C SLC2A13 NAT8B TRAPPC1 CRAT NUP155 LAMP1 ZNF180 TRMT61B PSG11 TBK1 RERE ANTXR1 MIR4516 TTC5 SNORD114-26 H2BC4 DPY19L3 ANKRD37 PNKD NOP16 ZNF771 CCDC163 SETD9
SPRED2 PRR20B TXN CNTNAP3B METTL21C MYO19 SATB1 AS3MT PLEC NOMO1 ADPRS ATP8B3 ATP7A SLC2A8 ARL6IP5 LIPT1 RAB22A PAFAH1B3 COX7C MIR3689B MRPS15 RPS9 SLC35G2 HOXA4 ABTB3
RNASE2CP SNORD45A NACC1 EIF2D MTRES1 HTRA2 SP1 TCAF1 GLCE FAM3C MCRS1 FNDC4 VEZF1 ACTR3 NEK8 ST3GAL2 PHLDA1 C8orf44-SGK3 RGS5 NIPA2 SERPINA5 POT1 DDX47 PPIEL DMXL1
ZNF639 HOXC5 RPL13AP5 INTS8 YJU2 GTPBP3 N4BP2L1 ACTN4 LOC729603 LOC256880 CEP68 ZNF780A FAM133B PSMA5 C1GALT1C1 DEDD2 SRSF5 ZNF519 DDX11 ARRDC4 CLDN12 GUSBP15 SPNS1 FAM157B KRTAP2-1
GTF2H3 RHOBTB2 NICN1 CACUL1 TRIM74 ZNF251 NUDT13 MIR3178 SNORA31 CCDC70 RPL27A DNAJC14 TNNC2 CPT2 CDC25C RNF19A TXNL4B AKAP8 UBLCP1 STXBP3 PSPH DLST KRT38 KRTCAP2 ITGAV
ABI3 ZNF200 MYLK3 LINC00313 RPRD1B CLEC18B RPL36 LINC03040 MIR4282 QPCTL COXFA4L2 CAP2 RAP2A MIR4734 IGSF23 FKBP2 PSMB4 SREK1 NIF3L1 NEU1 GRB2 ZNF252P-AS1 STRA13 PLP2 SNUPN
SMCR8 SNORA70 CRKL GPKOW STX12 UACA SNAR-C1 KRCC1 PNPT1 SNX29P1 RPL23AP7 CLCC1 SLC50A1 CDKN2AIP OVCA2 KLC4 PIP5K1A MTIF2 LNP1 SEC14L5 H2BC17 LOC374443 UBXN7 PSMB6 GLB1L
SLC7A1 DUSP5 SSBP1 RAP1GAP ACSL4 MED31 INPP5E SCAMP3 ZNF282 MINK1 XRCC3 IFT74 C11orf91 GOT2 CDK5 GTF3C3 ST8SIA1 FAM184A KRTAP5-11 GPR158 BAX ZNF815P CREBRF XIRP1 GGA3
FUT5 MIR22 PDIA5 C12orf57 AP5S1 FAM86HP PMS2 HGSNAT RNF125 SMARCA1 CTC1 SMC2 ALDH2 STX5 CCDC22 CDK16 TRIM47 ELOVL2 OXSM SFI1 NMB RAB21 SPDYE6 MIR548AD TTC36
NEAT1 PPIAL4D MIR1292 FAHD2B PPIG ATG10 CUTA LOC647323 MBD2 MYO9A PLXNB2 ROPN1B PEX12 COQ10A CSNK1D MIR718 PAQR8 CIAO1 DDX31 MEPCE NME1 RBAK-RBAKDN BAG1 HDAC2 CCDC34
TMEM223 SNORD15A MALL ATG4B DCLRE1B MAFF LIPG RUSC2 ZNF770 PRR20D ETS2 KPNA5 F7 ZNF700 NMI LINC00467 STARD3NL PDCL MIRLET7C LHB MED18 SEPTIN7P9 LOC100130451 RHOJ ATG16L2
DHRS4L2 TSPAN10 H1-10-AS1 NDRG1 LOC100506023 DLGAP5 PYCARD RFXANK FLRT2 SERPINB9 CDAN1 MON1B CNPY4 C12orf43 DDX56 PGAM5 SKIL UBA3 RGPD5 MIR4708 EIF3L HMGCS1 UGT2B15 ATP5MJ FERMT1
MIR3689D1 RNU12 SLC7A6OS PDCD11 ARL14EP MOV10 TCP10L3 MIR760 LXN CYBA CBX8 CHP1 LOC100132062 DHCR24 COX7A1 OGDH RNF182 MIR7-3 LRRC49 ANKRD20A1 CDK19 DVL2 MIR1-1 PHB1 DNAAF10
XRN2 RRM1 THOC2 OCSTAMP FTL CAPN8 SLC3A1 MAP2K3 COX6A1 OSBPL2 TOMM70 LINC02870 RAP1B ARID1B DEDD POLQ ABRAXAS2 ZNF688 ANKRD23 PSEN1 TBP SFRP4 CD320 LOC100507577 PKP3
ZNF165 SNRPB TCIM SMARCA2 ALDH3B1 PRRG2 TMEM94 TACSTD2 ALG11 THOC1 ING5 KMT2C MXRA7 HMGXB3 RBBP6 KLHL3 STAT1 RNF103-CHMP3 ENO2 MAP1LC3B NCDN TCF3 PDCD2L LINC01590 PCBP1-AS1
TOB1 PIGU MIR4258 SLC51A EFR3B MIR612 B3GALT6 MLH1 MYCBP TSLIG3C MCL1 SNORA78 LOC100130417 C8orf44 HIF1A-AS2 FMNL2 SLC39A1 ZYX OAZ2 ARHGAP24 PAAF1 NGLY1 ZBTB49 RPS7 TIMM17B
APBB3 MFSD12 ACVR2B RGPD6 CENPH LAMC2 RSAD1 FAM219B EXD3 ADI1 ASB9 FN1 PLK3 CATSPER2P1 CHAF1A GBA1 ZNF507 STIM1 TBCD SLC25A16 ARFGEF3 PBX3 CSF1 SERPINA1 ISCA1
LRRK2 CDH24 IFI30 PRR19 OSR2 CD2AP CLEC2B KLF11 PEA15 DGKB LOC100507217 SCARF1 MIR2110 TIPARP-AS1 ACSS3 TIMM29 CBY3 SNORA3A WARS1 SLC7A2 MIF SNORD75 PNO1 SLC27A4 FNIP1
RPS6 CREBL2 RPS3A ATP5MF-PTCD1 SLC7A6 UTP11 SPTBN2 PPIAL4G PSTK EEF2K ZNF233 FOXA3 EOGT SIRT7 ELL2 DHRSX COMMD5 SELENOT ZHX1-C8orf76 DNAJB4 LINC00520 ISG20 SNORA10 IL15RA ALDOC
TMEM88 COX14 HP CEP89 ELF5 VTN CD44 NRDC HS1BP3 TMEM52 HSPA8 TANK ZGPAT LZTS1 IRF1 MGAT5B CABYR AGXT2 EIF3C UBQLN4 SCRN2 PALS1 TICRR KMT5B POLR1G
COPB2 NUDT5 RAB27B DNAJC5B TIMM22 GLS ITGB3BP LTBP3 ETV2 NSUN4 PDCL3 EPB41L4A-AS1 XG COX20 RRN3 TM4SF1 KRTAP5-4 CDADC1 HSD17B14 TMEM212 CIZ1 SNORD36B MMP7 FAM177B CANT1
FANCI REM1 CT62 UFSP1 RHEB SLC17A4 TRIM23 SNX17 EPDR1 PPFIA3 MAP2K1 CTBP2 RNFT1 COPS5 TLE6 FAM53C DNAJC9-AS1 GAP43 REEP2 SECTM1 MIR548C CYB5D2 TRIM55 BCL2L12 SNAP47
MRPL28 ZDHHC14 SFXN5 HIC1 NAA50 MRPL20 ZNHIT3 BAP1 AMT CLDN23 MIR4531 RFT1 FBXO38 TMEM72-AS1 TAF5 POLR2I IFT20 MIR374A SUZ12 WDR83OS PI4KB APEH GPHRA TRAF4 BTBD19
ZNF35 HMG20A GOLGA6D DIPK1B RMRP ARPC5 AMDHD1 MED30 NOP53 ZNF398 GAS2L1 KLHL7 KDM8 TMEM219 QTMAN SP2 STK3 KATNIP PTK2 H4C3 DDIT3 EME2 TMX2 IPO7 RDH13
LINS1 MAGI2 TAF10 NINL KPNA4 DUSP1 TMEM201 VDAC2 ZNG1C ZNF7 ARHGAP1 H2BC12 FAM174A PEX39 MTOR PI16 HIGD2A PSD3 CXorf38 TRIM43B PCSK5 SAE1 NXT2 METTL23 DPM1
ZNF706 LINC00112 MAP2K6 COIL LOC100126784 ABI1 NME4 WDR25 OMA1 SLC22A4 GPN2 CEL LRRFIP2 PSMB7 ZFP36L1 SLITRK6 MAMSTR KCNN4 HINT3 PROB1 CDC7 FXR2 RIMBP3C VCL SNORA71D
GPATCH2L C1R ZNF69 PABPN1 VPS39 RAB30 CYB561A3 ERP29 CALD1 CHD1L MFAP4 EXOC3L4 MZT1 TBC1D3C FAM215A GLIS2 SSH3 LINC00479 VPS29 SOAT2 TIMM13 TRUB2 XGY2 MIR615 DNAJC22
OXTR EIF1AD KDM3B LOC284788 SSBP3 SNAPIN ZNF175 KRT18 MIR4669 MIR125A NCRUPAR CREM LAMC1 DLAT EIF2AK4 GUSBP9 MBLAC2 DNAJB12 MBNL2 TMEM116 CEP290 PSMB10 MAP2K5 TADA1 NQO1
COX7A2 MTMR11 SNX33 SNORD42A EIF4B LOC389332 ZNF561 GPC1 DNAJC8 RASSF10 SQOR RTRAF WTAP ACTB AXDND1 SPATA2L ISX MIR23AHG ZMYND11 CKMT1A LPAL2 LCN2 RNASE4 NPY4R LRRC73
NUDCD3 SRFBP1 FAM86EP PRDX3 HTR7 HIRA OAZ3 USP40 MIR1227 ATXN2 ALS2 SUMO1P3 RAD23B UQCRC2 GLYR1 MFGE8 TMEM258 ZNF587 COL19A1 LDHB POFUT1 LGR4 RANGRF TMEM205 MIR3187
CDIP1 MIR3622B MIR33B PDZD8 NBR2 RASA4 DCPS PRH1-PRR4 SLC25A10 SPHK1 ST3GAL5 MIR99B RBM48 SIPA1L3 LRG1 TYW2 ERICH6 BORCS7-ASMT HOXC9 CCNYL1 YTHDC2 CIDECP1 ERF ABHD14A-ACY1 GOLGB1
SMIM13 TTC31 RPL35 VWA3A LHX6 GLI4 MIR3180-3 MCCC1 NLN IFTAP TMEM184C ACADM ZBTB2 TRIM6 FGF7P6 SF3A3 RHBDF2 TUBAL3 XPO6 LTA4H SNHG1 ZNF548 PTMS ARPC1B PDE6D
NOL9 AHNAK2 RRP7A DYNLT3 ST7 PSG5 EPHB4 AKAP1 C9orf50 UQCR11 PSG4 MFAP3L ATRAID ARF1 CSTF2 NDUFC2 YAP1 CIMAP1D MAP3K11 MIR497HG FGD6 GABPB1-IT1 DCAF1 TES GOLGA6L6
GCLM CDC25B ARV1 DDX39B HK3 H2AC25 SLC16A1 PAXX ANP32E MSANTD4 GOLGA8CP EME1 CALB2 DCDC1 PARN ABCA3 RAD51AP1 PIK3R2 RAB5C SNAR-D CD63 RPE ZNF217 NUDT19 DAP
MRPL41 SETD7 SNORD114-27 MIR4482 LOC149950 ADCY9 GLG1 BCL10 PPP2R1A DLX1 CLPB DNAJC27 IL20RB SPTBN4 ISY1 RDH10 AFG3L2 SHLD2P1 MIR4483 EXOC8 THEM4 LAMTOR4 OR56B1 APMAP PSMC5
SSR3 GGCT H4C12 GIT1 LINC01547 PLAAT3 DCP1B WDR37 IQCE DMXL2 TSPAN31 CALM2 NR2F6 GPNMB LIAS GNRH1 TMEM37 GRPEL2 NCF1C ZNF451 SNORD80 CGB2 DEPDC1B PQBP1 ASNSD1
HNRNPH3 SCARNA1 BCAR1 TMEM184A MBD4 OCIAD2 RBP4 TM2D3 SMCO4 SNORA44 AKR1B10 UQCRQ TERF2IP MRTO4 HMBS CSTF2T BOLA1 PLA2G12A H3C1 NDUFS8 B4GALT1 SPATA24 WDR55 RPS10 HAUS8
METTL15 TENM2 DBNDD1 DOCK7 CCNK MEF2A SNORA11B PIGO LGALS3 OVOL2 ACBD3 SLC25A34 IL40 NAA35 LIMS1 E2F4 TMEM208 NRF1 PKN1 SIRT6 CRY1 POMZP3 B3GAT3 WBP1L LRP2BP
MYBBP1A RHPN2 IL12B FAM227B MAGI1 PBLD DGKA VAMP4 ATM PTK6 GCSH ZNF517 PHLPP1 PDXK RNF145 MIR24-1 CYP2B6 DDX55 CISD1 AMIGO2 UCN2 KLHL12 EMC1 TBC1D22A SF3B2
UBP1 RPL13A LOC100131564 DST LOC100288842 CDK10 MIR4784 USP36 EP400 NOD1 BAG2 SNHG3 LOC100128531 DNTTIP1 UGGT1 FES CCDC32 THOC3 SFSWAP SOX9 CDC14B MIR2117 PCK1 RNF168 RNPS1
CCL15 ASB16-AS1 LOC646862 FBXO7 PFDN4 SLX4IP SEC61G MIR4712 DCAF17 TGFB2 AKTIP PRLR AMMECR1L FDFT1 ANTKMT MTERF1 DDX6 TMEM95 CT45A2 LOC100128164 TAX1BP1 SMIM26 USP45 FAM66C BSCL2
ZNF615 NUDT2 PCSK4 MTRNR2L2 HTATIP2 BAGE4 MTCL3 CSNK1E NUP153 MARCHF8 TNFSF18 GALK1 ANXA4 SDE2 ZBTB25 SLTM TMEM86B NBPF11 ZCCHC7 LOC339529 PLOD3 ST20 THBS1 PLEKHA2 DDB1
SPINT2 BAGE3 SYNE4 SDHD RPL36A MED4 CENPP MFAP1 SEC16B GPX4 RAD18 CEACAM22P ATF2 ZSCAN22 VAMP2 PTPRE SP100 BICDL1 OGA IRAK1 FGFR4 SGMS2 DENND4A CTR9 JAGN1
LYRM7 ATAD2 DHRS4L1 ZNF48 IGF2-AS NDUFB7 DRD4 MRPL23-AS1 RALB JHY RIN1 HERC2 REXO1L1P EDN2 MTA2 CREB3L4 TF MIS18A SNHG20 MIR4680 PRKCE PLGLB2 MIR4434 ENGASE SRGAP1
COQ8A S100A10 ZNF25 ISG20L2 ATP5MC2 ZNF653 MIR3175 LSS TGIF1 CLDND2 MIR1226 MCEE RNF213 CD164 R3HCC1 ZNF683 CRCP HMGN4 ZNF414 LOC728392 EFCAB13 TTC33 RPPH1 RIPOR3 HSD17B12
XRCC5 CLPX BAZ2A SLC9A5 NDUFAF3 MBLAC1 IFITM2 LOC100268168 DIMT1 IMPA1 ZNF441 TAF11 SNAR-G2 CAB39L LOC284632 PKN3 PGM2L1 UPK3BL1 LDB3 ACO1 LMNA MIR3143 DLD TUBA1C DNPEP
USF2 ZNF524 ULK4P2 FUT8 HNRNPA0 NPB CDC42EP2 METAP2 ATP5MF APOBEC1 NSUN5P1 TCEAL1 SERPINA6 TROAP TUSC2 BCL2L2 RDH11 ST13 NMNAT1 LINC00235 SNORA57 THOC5 CLEC18C PLAGL2 MIR4738
MIR23B MRPS27 CHTOP DDIT4 MIRLET7A1 ANKRD20A3P CARS2 H1-3 RPS27L ERGIC2 EDC4 PIERCE1 VPS53 HEATR1 PTPA MTMR2 PRELID1 EIF5A2 PLEKHM1P1 P3H2 FASTKD2 LOC152225 SLC39A13 DECR2 NT5DC3
BMS1 TRNT1 CAPN11 BAG3 GPR180 RDX LINC02817 LAYN MLF2 SPMIP5 FLOT2 USP18 CDK12 FAM157A IGF2BP1 DNAJB6 SNORD114-29 ZC2HC1C KDSR FBXL19-AS1 ELP1 RPL8 SREK1IP1 AEN ARID1A
SAMD4B ZCCHC8 AP5M1 PA2G4 PI4KAP2 GUSBP11 CHD8 MAD2L1BP CARS1 EXOSC5 LAGE3 CTSA NEURL3 DUSP28 OR4F21 MPV17 RHOC FLVCR1-DT SERPINA13P TRIM4 H3-3A CSNK2A3 ABITRAM TUBA4B LOC100505622
ZNF124 MIR3184 CCN1 POGK SNCG MAML2 SPRYD7 OR7E5P NFATC2IP XPO1 GTF2B GAL3ST2 CDKN3 ADIPOR2 FCGR2A OSER1 TUBA1B GPBP1 TMEM39B IBTK DPY19L4 MLLT6 SLC9A8 HOXC4 BOLA2B
LDLRAD1 ATP5F1E ILF2 UCHL5 MIR3622A NUBP2 PGM2 LOC100132215 LYSMD3 HACD2 OPRD1 RNASEK LATS1 ACOT9 ALDH6A1 HARS2 DONSON WDR26 ANKRD36B GSK3B CA13 CASTOR2 CFAP44 AIP RPN2
PSMD2 ZNF503-AS2 ALCAM ZBTB40 PYROXD1 KCTD15 SPDYE1 MVB12A EPB41L4B CGB5 ABHD15 RILP MMACHC UTP15 LINC01555 WWTR1-AS1 MIR3124 AFTPH RETSAT C1orf220 RNH1 MEPE WHAMMP3 RAB5A TUBB6
PMS2P2 TLR6 TRPT1 PWWP2B TGFB1I1 TM2D2 SLC36A4 FAM76A GPAT3 GUCA1C POMT1 MRPS18C RHCG MTUS1 SCLT1 DARS1 TMSB10 ULK3 SNORD96A LENG1 RAB39B JUNB ABCF2 EPS8L3 E2F2
KCNQ1OT1 SCARA5 FXYD2 MIR663B MRPL35 POLR2J2 ZNF224 HSCB BCKDHA HTR1D MIR4733 GORASP1 EPB41L2 ZNF670-ZNF695 SPATA2 MPP4 NOTO SDF2 GATAD2B SHBG HIKESHI LSM4 MGRN1 MROH1 KDM5B
KIAA0513 UQCC5 TMEM131 TMEM259 ABCD1 NR5A2 LOC642236 HNRNPD CLDN9 H4C16 MAP4K2 CCSER2 ANKRD39 NDUFC2-KCTD14 DYNC2I2 ETFDH MBL2 MAPK10 WDR20 GUSB SMNDC1 NAA16 RETREG2 CASTOR3P RNF207
FBXL15 WASF1 WDR54 TIMMDC1 NUTM2A TOMM40L COG5 RIMKLA WDR70 CEP55 CC2D1B KLRC3 WASH5P NSD3 PEX1 ANXA1 HIVEP2 BMF TSPAN15 DPY19L2P3 ELK3 CLCNKB GNG5 APOB GCLC
GTF2IRD2B ADAMTS10 NEMP1 NKIRAS2 UGT1A5 RAB25 NR0B2 SPAG7 ETFB AKT2 DPH3 MYC OSGEPL1 TRIB3 ACLY RPS26 ZNF343 ACTR1A RCE1 TM9SF1 GNL3 STXBP4 MRPL30 SEM1 MAPK7
DBIL5P PUS10 PFDN2 LOXL1 TIMM10B APEX1 CDKAL1 NPEPPS LINC00474 TLCD1 KIFBP CXADR CSRNP2 PDK1 GCNT3 CCDC186 SGTB UROD DIRC1 ZDHHC4 PRPF40A SDCCAG8 DICER1-AS1 TIMM10 MRPS10
MIR4435-1 FRS2 ACAA1 TRAPPC6B PRAMEF9 ARHGDIB PLD1 MIR30B WHAMMP2 FAM174C EAPP PHACTR4 PNRC1 HAP1 PRKAB2 SLC37A2 UNG PIKFYVE ERCC5 SNORD103C MIR3658 ZNF678 MAPK8IP3 SPCS2 MYD88
TMEM87A SCARB1 HILPDA POLR3K MSL1 CD68 PTK2B EML2 FDXR LMAN1 ZNF28 CDC42BPG ROCK1P1 NAF1 LRRC3C ARK2N INO80E FTX ACVR1 NANOS1 DCTN4 LOC100506801 MAZ ERLIN1 ZNF205
NDUFS5 PKD2L2 MAP3K3 PAWR HSP90AA1 NIT1 BBX MPZL2 BTG2 CATSPERG SNORD73A WDR89 ADAMTS9-AS2 BNIP3 CHMP5 GPD1 MIR4461 LAMTOR5 SNORA52 ZNF669 LURAP1L LOC100288778 MSX2 NAPA BABAM2
GALNT4 SH3GL1 SEPTIN1 TMEM260 BCR LRRC24 WDFY1 NEK2 KBTBD2 C1orf50 CLK2 AMOTL2 ARHGDIA MARCKSL1 KCNB1 POLE3 GINM1 ZNF571 TUBB2A MTFR1L EIF3K PELP1 APOA1 NR1D1 RBM27
CDK13 IRGQ SPDYE5 PTAFR SPIRE2 TIPIN MRPS14 U2AF1L4 RAD51C LTO1 LOC100270746 MRPS25 AKIRIN1 KPNA7 PVRIG CLASP1 ZMAT2 SRCAP SPPL2B MIR132 NANP NAA38 SNORD45C SNRPA1 TACO1
GAMT PCBP1 TDP1 STN1 GNPAT LRRC1 TRPC4AP KLF9 MIR1976 HADHA MOSPD3 SNORD58A POR MRPL43 UVRAG DUX4L7 EEF1A1 SNORD101 ZNF589 ADRA1B UBB SMIM15 CXCL1 APRG1 SPOP
TSPO2 URGCP EXOC5 ARHGAP11A NUDCD1 SEC62 DDX1 WDR75 ANKS4B IFT52 CCNL1 RAD51 LARP4 TTC7A ARL8B TTC9C NUCLEOLIN CSTPP1 EFCAB7 TPP1 ALDH7A1 GOLGA8DP FAM182A DYRK1B PPIL4
B3GALT4 CXCL2 ATG3 RPL10A SLC60A2 EGR2 DDX3Y RAB11B CFLAR KAT6A SNX3 MIR4641 MIR27B EPN1 UBN1 TRIM37 HOXB6 TMT1A EIF2B2 PALM2AKAP2 ENSA LAS1L RAD23A GPT KDELR1
TMEM105 LAMA5 CCDC191 RASSF4 P4HTM C11orf24 LANCL2 LMTK2 EIF3A SERTAD2 SNHG4 MIR3912 ABHD14A ATXN7L3B GMPR2 TNFRSF21 IRF7 SUGCT FABP3 SRD5A1 LNX2 RAB1A FBXL17 GLOD4 PCDHB13
DNAJC5 APOL1 MRPS33 MT1E GTF3C1 SAG INTS12 NR4A2 PSMC3 LRP6 KANSL3 POLB TRAPPC2L CRH SFTPA2 BAG5 AQP7P1 OSGIN1 AGGF1 FOXA1 RNPC3 LOC100507501 EIF2S1 UBE2R2 PGLYRP2
SMN2 CMC2 FBXW10 USP1 SLC35E3 PRR15L PIM2 MEF2D GLIPR1 SPIN3 SWT1 CNN3 ANKRD27 MIR4795 CGB3 PIP4P2 HSPB6 WBP2 MIR1324 BRD1 CCNG2 SEC23A AGO2 NUS1 SOX13
SSUH2 SLC16A5 LOC648987 ERN1 ATP5F1B INTS4 CD58 MIR4785 ZCCHC9 ZNF780B CD99L2 MIR4439 METTL5 FAM225B CCDC137 FAM27C SHOC2 GALNT9 STT3B UBAP1 SNORD47 SP3 SCAF8 NUP54 DPF1
ABTB2 DOCK4 SLC11A2 CSPG5 CATSPERD SH2D4A C2CD5 KIF27 CD274 SAP30BP H2BC15 RAB24 MYL5 LOC145837 SYT12 SNORD36A MIR30A WDR90 FOXM1 ITGB2 SUSD2 CALCR CISD3 DMBX1 FRMD5
ZNF181 H2AC13 HOXC13 MYO10 USP49 ING4 LAMTOR1 RAPGEF3 VKORC1 ABHD17B IL6 MIR4267 PNRC2 RPL23A C3orf38 TCP11L1 STRAP KCTD9 MIR4796 ACSM2A FKBP3 DIS3L TP53 MIR324 SHH
RNF43 SLF2 FNTA PRPF3 CPOX LEFTY1 SLC35E2B MIR23C CCNB1 LOC646626 PCGF1 FBXO33 PPP1R37 RIMOC1 ULBP3 PPBPP2 ZNF687 MIR4451 JADE1 MICALL1 CNTROB REREP3 ABCC1 RABL2B FAAP24
RABL6 MED1 EMBP1 CHST3 H2AC15 SERPINF1 EMC3 LYPLA2 MIR484 SON IFT81 DCUN1D5 LOC100240735 ITGA5 SNRPE GAA RNASEH2C ZNF564 FANCG PRDM10 PER1 FTH1 RBM15 ZBBX GM2A
OSGEP PTPN12 CENPA RIOK2 SUCLG2 PTPN13 ISCA2 SCN4A MIR200C SULT1A3 TP53I13 SNORD1B LYST EEF1E1-BLOC1S5 TM6SF2 RPL29 MFSD11 VIT DEPTOR CDK5RAP1 PHETA1 PPP4R3B PI4K2A MIR211 MIR4756
SCD HIGD2B BDNF-AS TOR1AIP2 TNNI3 GMDS PIH1D1 SLX1B SERTAD3 BASP1-AS1 STAT3 RHPN1 C5orf24 AMBP AIG1 NUCKS1 SAP30 NDOR1 HDLBP TM7SF2 GPR75 ZNF117 MIR762 HNRNPC DUSP12
PSMC3IP SHLD1 DIP2C-AS1 RAD52 BOLA3 TTI1 CCDC134 MIR4503 SLC43A2 C8orf58 LCK MACROD2-AS1 PACS2 MAPK9 C19orf73 FOXD4L3 FOXQ1 MAP3K7 TTC27 ANKRD20A5P TIGD3 EEF2KMT SPRR1B CAB39 GSDMD
IPPK SNX29 CNOT6 AHI1-DT MED17 C15orf61 AIM2 MIR935 AGPAT4 NQO2 PPID SNTB2 CHSY1 SNAR-A5 SCAND1 LOC100499194 MIR636 ECI1 NAA40 NRSN2 ARHGAP11B ZFTA CAMK1G SFR1 GK
PPP2CA SENP6 VMA22 SLC25A37 MTHFD2 TMF1 EID3 TET1 ZNF574 FASTK PPP1R14A FLAD1 PCGF5 DCTN1 BNIP1 PGGT1B ALOX5 SNTB1 ATP6V1D STK36 ADAMTS14 G3BP2 FLVCR1 ATG13 MAP3K12
GLUD1 CCDC90B GABARAP MAP3K14 SRI PRSS22 KBTBD13 AAMDC TRIM64 ZFAS1 ANKRD13C-DT RPL27 TJP2 SNRPG TRUB1 SPATS2 MIR1260B HPCAL1 RNF144B ICA1 SPHK2 SLC5A6 ADO SLC33A2 THAP3
SCT ARIH1 MIRLET7A2 RHOD LGALSL C12orf60 UNC93B1 RFK ARMC5 LINC01963 MGC27382 BDP1 GMCL2 P3H1 ERLIN2 TMSB4X ZNF707 KCTD5 VEGFC REV3L HDAC11 YLPM1 PPM1N CWC25 RRBP1
EEF1D MPND STX3 ASPHD1 HTN1 DUX4L2 MSI2 FANCM XKR9 SNORD58C PDE4D SNORA25 PACSIN3 ZNF621 GTF2H1 VAV2 PROCR MIAT ZFP62 GSTT2 KBTBD7 HECTD1 GLRX3 MALT1 CHAC2
GNG11 SRBD1 MIR4328 GALNT2 FIMP1 ATG9A RNF111 ZNF787 ANKRD13B ERI1 HAUS4 COA6 SYS1 SLF1 TXNDC17 PCCA GATA4 MAP3K10 MIR4515 GGT5 PCGF6 COX8A PLCE1 PRORP TAF9
LOC645166 ARF6 HAX1 CMTM3 NME2 C2CD3 ARPC4 ZNF468 MIR449B HNRNPL LEKR1 RNF141 SLC4A2 MKKS HAL FGF19 SNORD114-19 GRIN2D SKAP2 ARHGAP5 NSDHL FLACC1 INTS15 HOMER3 RMND5A
HJURP EIF3F VPS37D SPC24 ZZZ3 SNX5 TAF1B PRPF6 GALM SLC25A53 POU6F1 ZNF761 SDAD1 CDC45 MIR450A1 YY1AP1 FBXO47 ARHGEF35 MIR3675 HSPA13 IGFBP1 ARSJ EIF3J ATOSA AGFG2
LY6D MIR632 MAFG RPLP0 PMS2P4 PARP6 UQCRB SBDSP1 RLF CYP51A1 PAXBP1 CMC1 CD109 RUFY4 FLYWCH2 ZNF45 SNORD81 ZRANB3 FBXO31 RSPH10B2 DGCR6L MTRNR2L3 MAVS TCTN3 SNHG7
DNAAF3 PCNX4 TMEM256-PLSCR3 KIF11 ARL4D AQP11 CEP131 IL7R LMCD1 YKT6 ITGAE ZBTB6 MDFIC NRDE2
